nfatc2a
Danio rerio, FishEnrichr library GO Biological Process 2018

Set type: genes annotated to a Gene Ontology biological process

Genes (53):
- ahrrb (aryl hydrocarbon receptor repressor b)
- asb11 (ankyrin repeat and SOCS box containing 11)
- atad2 (ATPase family AAA domain containing 2)
- camta1a (calmodulin binding transcription activator 1a)
- camta1b (calmodulin binding transcription activator 1b)
- camta2 (calmodulin binding transcription activator 2)
- ccnt1 (cyclin T1)
- cdc73 (cell division cycle 73, Paf1/RNA polymerase II complex component, homolog (S. cerevisiae))
- cdk7 (cyclin dependent kinase 7)
- cdk9 (cyclin dependent kinase 9)
- drap1 (DR1 associated protein 1)
- fgf1a (fibroblast growth factor 1a)
- foxo4 (forkhead box O4)
- hoxa3a (homeobox A3a)
- ikbkb (inhibitor of nuclear factor kappa B kinase subunit beta)
- kat2a (lysine acetyltransferase 2A)
- LOC100332847 (uncharacterized LOC100332847)
- LOC100535468 (dr1-associated corepressor)
- LOC101884037 (uncharacterized LOC101884037)
- LOC101885450 (uncharacterized LOC101885450)
- mcrs1 (microspherule protein 1)
- med10 (mediator complex subunit 10)
- med12 (mediator complex subunit 12)
- mef2d (myocyte enhancer factor 2d)
- nfatc1 (nuclear factor of activated T cells 1)
- nfatc4 (nuclear factor of activated T cells 4)
- nipbla (NIPBL cohesin loading factor a)
- nipblb (NIPBL cohesin loading factor b)
- npas1 (neuronal PAS domain protein 1)
- npas4l (neuronal PAS domain protein 4 like)
- nr1i2 (nuclear receptor subfamily 1, group I, member 2)
- onecut1 (one cut homeobox 1)
- onecut2 (one cut homeobox 2)
- paxbp1 (PAX3 and PAX7 binding protein 1)
- pparaa (peroxisome proliferator-activated receptor alpha a)
- pparab (peroxisome proliferator-activated receptor alpha b)
- rai1 (retinoic acid induced 1)
- rela (RELA proto-oncogene, NF-kB subunit a)
- relb (RELB proto-oncogene, NF-kB subunit)
- rsf1a (remodeling and spacing factor 1a)
- rsf1b
- sbno2a (strawberry notch homolog 2a)
- si:ch73-109d9
- si:ch73-138e16
- si:ch73-144d13
- si:dkey-94l16
- ssbp3a (single stranded DNA binding protein 3a)
- ssbp3b (single stranded DNA binding protein 3b)
- stat5a (signal transducer and activator of transcription 5a)
- tp53bp1 (tumor protein p53 binding protein, 1)
- vdra (vitamin D receptor a)
- vdrb (vitamin D receptor b)
- vgll2a (vestigial-like family member 2a)
